Organism: Macaca mulatta
Source: Gene Ontology annotations
Aspect: biological process
Evidence codes: IBA biological aspect of ancestor; IEA electronic annotation

Genes annotated directly (2):
- ALDH3A2 (aldehyde dehydrogenase 3 family member A2): involved in, IEA
- PECR (peroxisomal trans-2-enoyl-CoA reductase): involved in, IBA; IEA

GO term: phytol metabolic process
The chemical reactions and pathways involving phytol, (2E,7R,11R)-3,7,11,15-tetramethylhexadec-2-en-1-ol.
Identifier: GO:0033306
Synonyms: phytol metabolism
Parent terms: is a diterpenoid metabolic process; is a primary alcohol metabolic process; is a fatty alcohol metabolic process
